TG(22:1(13Z)/20:1(11Z)/22:5(7Z,10Z,13Z,16Z,19Z))
Homo sapiens, Harmonizome dataset HMDB Metabolites of Enzymes

Link: http://www.hmdb.ca/metabolites/HMDB51609
Set type: metabolite
Association: protein-metabolite associations by manual literature curation
Measurement: association by literature curation

Genes (34):
APOA1 APOA4 APOA5 APOB APOC3 APOE CD36 CEL CES1 CETP CPT1A CPT1B CPT2 DGAT1 DGAT2 LIPA LIPC LIPE LIPF LIPG LPL MGLL MOGAT1 MOGAT2 MOGAT3
MTTP P4HB PLB1 PNLIP PNLIPRP1 PNLIPRP2 PNPLA3 PNPLA4 SLC27A1
